Organism: Homo sapiens
Source: Orphanet rare diseases and associated genes

Associated genes (1):
- DDHD2 (DDHD domain containing 2): disease-causing germline mutation(s), PMID:23176823

Disease: Autosomal recessive spastic paraplegia type 54
Autosomal recessive spastic paraplegia type 54 (SPG54) is a rare, complex form of hereditary spastic paraplegia characterized by the onset in early childhood of progressive spastic paraplegia associated with cerebellar signs, short stature, delayed psychomotor development, intellectual disability and, less commonly, foot contractures, dysarthria, dysphagia, strabismus and optic hypoplasia. SPG54 is caused by mutations in the DDHD2 gene (8p11.23) encoding phospholipase DDHD2.
Identifier: ORPHA:320380
Parent terms: is a Autosomal recessive complex spastic paraplegia; is a Rare syndromic intellectual disability without multiple congenital anomalies/dysmorphic syndrome
